Organism: Homo sapiens
Source: Harmonizome dataset GeneRIF Biological Term Annotations
Set type: biological term
Association: gene-biological term associations from literature-supported statements describing functions of genes
Measurement: association by literature curation

Genes (14):
- ACE (angiotensin I converting enzyme)
- ACTN3 (actinin alpha 3)
- AKT1 (AKT serine/threonine kinase 1)
- CETP (cholesteryl ester transfer protein)
- GSTT1 (glutathione S-transferase theta 1)
- IGF1 (insulin like growth factor 1)
- IGFBP3 (insulin like growth factor binding protein 3)
- LEP (leptin)
- MTHFR (methylenetetrahydrofolate reductase)
- MTR (5-methyltetrahydrofolate-homocysteine methyltransferase)
- NFKB2 (nuclear factor kappa B subunit 2)
- PPARG (peroxisome proliferator activated receptor gamma)
- TH (tyrosine hydroxylase)
- TP53 (tumor protein p53)

Set: nonagenarians
